Organism: Mus musculus
Source: miEAA, miRTarBase mature

microRNAs (8):
mmu-miR-223-3p mmu-miR-329-3p mmu-miR-362-3p mmu-miR-466f-3p mmu-miR-466q mmu-miR-467f mmu-miR-669c-3p mmu-miR-7b-5p

microRNA set: Vangl2
